GO term: TIRAP-dependent toll-like receptor 4 signaling pathway
Species: Macaca mulatta
Database: Gene Ontology annotations
Description: The series of molecular signals initiated by a ligand binding to a toll-like receptor 4 where the TIRAP/MAL adaptor mediates transduction of the signal. Toll-like 4 receptors are pattern recognition receptors that bind bacterial lipopolysaccharide (LPS) to initiate an innate immune response.
Identifier: GO:0035665
Synonyms: MAL-dependent toll-like receptor 4 signaling pathway; MyD88 adapter-like dependent toll-like receptor 4 signaling pathway; TIRAP-dependent TLR4 signaling pathway; TIRAP-dependent toll-like receptor 4 signalling pathway
Parent terms: is a toll-like receptor 4 signaling pathway; is a TIRAP-dependent toll-like receptor signaling pathway
Aspect: biological process
Evidence codes: IEA electronic annotation

Genes annotated directly (1):
- TIRAP (TIR domain containing adaptor protein): involved in, IEA
